Organism: Homo sapiens
Source: miEAA, miRWalk GO mature

microRNAs (44):
- hsa-miR-93-5p
- hsa-miR-196b-5p
- hsa-miR-20a-5p
- hsa-let-7a-5p
- hsa-miR-330-3p
- hsa-miR-18a-3p
- hsa-miR-877-5p
- hsa-miR-9-5p
- hsa-miR-421
- hsa-let-7c-5p
- hsa-miR-149-5p
- hsa-miR-23a-3p
- hsa-miR-193b-3p
- hsa-miR-192-5p
- hsa-miR-124-3p
- hsa-miR-222-3p
- hsa-miR-615-3p
- hsa-miR-183-5p
- hsa-miR-26b-5p
- hsa-miR-185-5p
- hsa-miR-1229-3p
- hsa-miR-92a-3p
- hsa-miR-10a-5p
- hsa-miR-760
- hsa-miR-92a-1-5p
- hsa-miR-186-5p
- hsa-miR-181b-5p
- hsa-miR-335-5p
- hsa-miR-31-5p
- hsa-miR-215-5p
- hsa-miR-126-3p
- hsa-miR-450a-1-3p
- hsa-let-7e-5p
- hsa-miR-24-3p
- hsa-miR-98-5p
- hsa-miR-484
- hsa-miR-1-3p
- hsa-miR-151a-5p
- hsa-miR-196a-5p
- hsa-miR-17-5p
- hsa-miR-1301-3p
- hsa-miR-106b-5p
- hsa-miR-30a-5p
- hsa-miR-22-3p

microRNA set: GO0007093 mitotic cell cycle checkpoint
